Organism: Homo sapiens
Source: miEAA, miRTarBase mature

microRNAs (37):
- hsa-miR-4524b-5p
- hsa-miR-656-5p
- hsa-miR-6809-5p
- hsa-miR-214-3p
- hsa-miR-3665
- hsa-miR-877-3p
- hsa-miR-34a-5p
- hsa-miR-31-5p
- hsa-miR-188-5p
- hsa-miR-6780b-3p
- hsa-miR-195-5p
- hsa-miR-761
- hsa-miR-4325
- hsa-miR-15b-5p
- hsa-miR-3619-5p
- hsa-miR-615-3p
- hsa-miR-497-5p
- hsa-miR-15a-5p
- hsa-miR-503-5p
- hsa-miR-623
- hsa-miR-106b-5p
- hsa-miR-6838-5p
- hsa-miR-6866-3p
- hsa-miR-424-5p
- hsa-miR-6865-5p
- hsa-miR-7703
- hsa-miR-3688-5p
- hsa-miR-4524a-5p
- hsa-miR-16-5p
- hsa-miR-99a-5p
- hsa-miR-6815-5p
- hsa-miR-19b-3p
- hsa-miR-646
- hsa-miR-92a-3p
- hsa-miR-532-3p
- hsa-miR-4780
- hsa-miR-744-5p

microRNA set: AP2B1
